Organism: Homo sapiens
Source: Enrichr library Jensen TISSUES
Set type: genes or proteins expressed in a tissue or cell type
Resource: http://tissues.jensenlab.org/

Genes (12):
ADAMTS5, COL2A1, BMP2, NOTCH1, COL6A1, BLOC1S1, IVD, ACAN, MMP3, TGFB1, COMP, MATN3

Gene list: Osteophyte
